Gene set: Thyroid Associated Opthalmopathies
Species: Homo sapiens
Database: Harmonizome dataset DisGeNET Gene-Disease Associations
Link: https://www.disgenet.org/browser/0/1/0/C0339143
Set type: disease
Association: gene-disease associations curated from genetic association studies
Measurement: genetic association by data aggregation from genome-wide association and other genetic association studies

Genes (198):
CTNND1, PTX3, FGF2, MTHFR, IFNG, IL18R1, DIO2, ZFP36, TLR9, SHC3, HLA-DOA, IL15, TPO, MS4A1, TLR7, FOXP3, HLA-C, CD19, PRKAA2, BCL2, AHR, HAVCR2, NFE2L2, KNTC1, TYRP1,
MYD88, AIRE, MMP2, RBM45, TNFSF13B, PARP1, IKBKB, CXCL9, TGFB1, CD68, PIP, ALDH2, MAPK3, CD40LG, LACRT, EBI3, TPP1, VDR, SELE, CCL2, IL6R, HLA-B, SNED1, S1PR1, CCL5,
IL1A, IL6, FGF1, CTLA4, OMG, SOAT1, CXCL8, ITGAE, CCR6, TNF, SOCS3, MYC, GSTP1, PTPN22, IL17A, LEP, GNAS, ST3GAL5, IL1B, IL10, NR3C1, IL21, TIMP2, CLN3, CD28,
CTNNB1, NOTCH2, IL1RN, IL3, PPARG, RNH1, CXCL10, ICAM1, TNFSF13, CASQ2, IGFBP5, IL23R, ST8SIA1, IL13, IL7R, ARRB1, MAVS, AKT1, MBP, PTPN12, STAT1, PRR3, IL12B, HLA-A, IL7,
BCAR1, BOLL, CEBPB, PRKAA1, MT-CO2, SSTR2, S100A8, IL4, CYP1A1, SSTR1, IL5, SPAM1, COX8A, ADIPOQ, GAPDH, CASQ1, NQO1, HSPA4, IL18, CSE1L, IFIH1, CD80, PPARA, ACTB, DEFA3,
ACOT11, CBLIF, NAMPT, IL2RA, ISG20, IGF1, SFRP1, CD86, RBP1, EFS, PPP1R13L, GNL1, KRT20, HMGA2, APRT, SERPINE1, MBTPS1, IL22, TNFRSF12A, CD40, CXCL11, HSPA1B, CDK5, BMP7, HSPA1A,
HAS2, ABCF1, TLR4, MAPK1, VCAM1, CD34, MMP9, SST, PIK3CB, LTA, PDCD1, MFAP1, IL16, TSLP, AZGP1, SPHK1, TIMP1, S100A4, CCN2, IL2, IGF1R, SCD, PRKAB1, CRABP1, PTGS2,
HLA-DRB1, GDF1, NEDD9, LYZ, PIK3CD, TG, IL23A, FOS, NALF2, FGFR1, CRP, THY1, TSHR, PIK3CA, UACA, CCN1, CHUK, PIK3CG, ACHE, NFKB1, GABPA, CD44, LDLR
